GO term: tRNA wobble base 5-methoxycarbonylmethyl-2-thiouridinylation
Species: Danio rerio
Database: Gene Ontology annotations
Description: The process whereby a wobble base uridine residue in a tRNA is modified to 5-methoxycarbonylmethyl-2-thiouridine.
Identifier: GO:0002926
Synonyms: mcm5 modification; mcm5s2U34 biosynthesis; tRNA wobble base 5-methoxycarbonylmethyl-2-thiouridine biosynthesis
Parent terms: is a tRNA wobble uridine modification
Aspect: biological process
Evidence codes: IBA biological aspect of ancestor

Genes annotated directly (1):
- elp3 (elongator acetyltransferase complex subunit 3): involved in, IBA
